positive regulation of vascular endothelial cell proliferation
Rattus norvegicus, Gene Ontology annotations

Any process that activates or increases the frequency, rate or extent of vascular endothelial cell proliferation.

Identifier: GO:1905564
Synonyms: up regulation of vascular endothelial cell proliferation; up-regulation of vascular endothelial cell proliferation; upregulation of vascular endothelial cell proliferation
Parent terms: is a positive regulation of endothelial cell proliferation; is a regulation of vascular endothelial cell proliferation
Regulates: positively regulates vascular endothelial cell proliferation
Aspect: biological process
Evidence codes: IDA direct assay; IEA electronic annotation; IGI genetic interaction; IMP mutant phenotype; ISO sequence orthology; ISS sequence or structural similarity

Genes annotated directly (11):
- Mir126b (microRNA 126b): involved in, IDA PMID:31002170
- Igf1 (insulin-like growth factor 1): involved in, IGI with RNAcentral:URS000024463E_10116 (occurs in myocardium; occurs in microvascular endothelial cell) PMID:28315330
- Ghsr (growth hormone secretagogue receptor): involved in, IMP PMID:21642627
- Igf2 (insulin-like growth factor 2): involved in, IGI with RNAcentral:URS00004DE9D7_10116 (occurs in myocardium; results in division of microvascular endothelial cell) PMID:28735866
- Apln (apelin): involved in, IEA
- Itga4 (integrin subunit alpha 4): involved in, IEA; ISO
- Sp1 (Sp1 transcription factor): involved in, IEA; ISO
- Fgf2 (fibroblast growth factor 2): involved in, IEA; ISO
- Mdk (midkine): involved in, ISS; IEA; ISO
- Ghrl (ghrelin and obestatin prepropeptide): involved in, IDA PMID:21642627
- Dicer1 (dicer 1 ribonuclease III): involved in, IMP PMID:23239824

Genes annotated directly: involved in, ISO (15):
Akt3, Sirt6, Mir130a, Adam17, Mir29a, Mir27a, Fgfr1, Stat3, Pdpk1, Hmgb1, Mir21, Mir135b, Mir132, Plcg1, Mir499a
